Platystencephaly
Homo sapiens, Human Phenotype Ontology gene annotations

Extreme width of the skull in the occipital region, with anterior narrowing and prognathism.

Identifier: HP:0033011
Parent terms: is a Abnormal calvaria morphology

Genes with this phenotype in their diseases (1):
- MN1 (MN1 proto-oncogene, transcriptional regulator): CEBALID syndrome (OMIM:618774, 1/3)
